ZNF500 (zinc finger protein 500)
Homo sapiens, ChEA3 tissue library, prostate

Content: genes co-expressed with the factor in samples of this tissue

Co-expressed genes (300):
ZNF785, NLRC3, JMJD7-PLA2G4B, NEIL1, TMEM266, RILPL1, SLC25A45, METTL22, ANKS3, ORAI2, SCAND2P, TMEM120B, TSLIG3C, GATD1, NRDE2, HEMK1, P2RX5-TAX1BP3, VMAC, RP11-468E2.4, ZNF554, BCAS4, DNASE1, ASPSCR1, ZNF713, C2orf81,
SNX29, CLEC16A, IKZF3, AP4S1, TRIM72, ACSF3, ACAP1, ZNF70, HINFP, PDE4C, LA16C-431H6.6, DNAAF1, HIF3A, EEF2K, MSH5, TFAP4, SAG, PLA2G4C, MAMDC4, ZNF8, NEK5, RAD51D, RPL32P3, STAG3L2, HCAR1,
CTCFL, LRTOMT, ZNF556, CEP89, XRRA1, USHBP1, C15orf40, MAP4K1, C5AR1, PTGES3L, ST3GAL2, TRIM73, WDR31, LMF1, CABP4, PCDHB1, ZNF674, TIPE1, EP400P1, FAM227A, SLC2A11, LINC02210, AC141586.5, ZBTB8A, SLC60A2,
SLC7A14, TAF8, RRN3P3, PIGL, ZDHHC24, PLEKHM1P1, C5AR2, CHST12, ZSCAN5A, UBAP1L, P2RX4, GTF2IRD2, FBXL8, NQO2, LRMDA, SFXN2, TRMT9B, GALNT16, ING5, MYO15A, MEFV, TCF23, SMYD4, CACNA1A, PPP1R3E,
ZBTB8B, LTO1, L3MBTL1, LAIR1, ZNF791, CA5A, ZNF766, PHYKPL, ZNF665, GFOD2, SLC27A1, PEX26, TMEM106A, DAPK2, WDR73, ITFG2, CCL22, NIBAN3, MLXIP, KIF6, SLC29A4, SPIRE2, ARL11, ZNF788P, RP11-111M22.2,
RABL2B, RUNDC1, CIITA, NANOG, LMBR1L, PLCXD1, PIPOX, MRPS17P1, FKRP, DHODH, ANKS4B, MCF2L, RAB11FIP3, METTL21A, MORN3, PAAF1, SLC22A20P, ZC3H12D, RERE, CASP16P, ZBTB25, GPR155, PRR19, CACNG8, TCF25,
CRYBB2P1, SNX22, WDR59, AMD1P4, SARM1, GABPB2, CCDC40, FAAP24, TRMT10B, TPCN2, SYT17, IL12RB1, PRAM1, RILPL2, CCR4, OR7D2, PCNX2, SZT2, CSAD, MYO1F, PDZD7, FCAR, RNFT2, HSH2D, CSF2RA,
CGNL1, AC156455.2, TSPAN10, NKAP, KLRG1, RP11-551L14.4, CREBBP, ZNF506, SLC28A2, ABCC9, STAG3L3, PRMT7, RP11-15G8.1, ZNF169, PSPN, CLN3, ZNF793, CATSPERG, TEN1-CDK3, ZNF382, ABHD1, SYNPO2L, SLC37A2, ARFRP1, BAIAP3,
SLC24A4, FAM221A, INMT, C2, SLC25A16, IGSF6, MAPKAPK5, C2CD3, ACTR3C, RP11-192H23.4, COL28A1, ACACB, NPFFR1, RP11-44D5.1, PABIR3, RNASE10, DMAC2L, SLC35E3, IBA57, CATSPER2, VPS53, DRC8, LRRC57, TIPE3, MS4A4E,
ATP1A4, ARID3A, SPDYE3, ZNF570, NOL3, ZNF385C, PLIN5, TERB1, CLK3, KLHL6, STX1B, KIR3DX1, KMT2D, MOBP, SPRYD4, SLC1A6, CTD-2245F17.3, KDM4B, ZNF667, ZNF611, DDX51, DISP2, ADRB1, PGBD4, HECTD4,
EFCAB12, MAP3K12, TLCD2, CCNB3P1, DACT3, RP11-1016B18.1, RPS6KA5, SFI1, QTGAL, RAPGEF3, NMNAT1, KLHDC4, AC016712.1, ZNF557, FFAR2, KATNIP, FOXL2NB, DDX25, CCDC57, PGPEP1, FN3K, POLN, ENOSF1, AP1M1, IQCN,
MTCO1P25, STOML1, DNHD1, ZNF333, ZNF101, TBC1D24, PSD4, ZKSCAN3, CHST6, ATCAY, MYH7B, SVOP, GOLGA8R, FRRS1L, CHDH, ZNF774, CROCCP3, TMEM192, IDO2, SLC26A8, SPN, RP11-2I17.1, CTD-2521M24.4, DDX19A, CACNA1C
